Translation initiation complex formation
Homo sapiens, Harmonizome dataset Reactome Pathways 2014

Link: http://www.reactome.org/PathwayBrowser/#/R-HSA-72649
Set type: pathway

Genes (55):
- EIF2S1 (eukaryotic translation initiation factor 2 subunit alpha)
- EIF4E (eukaryotic translation initiation factor 4E)
- RPS5 (ribosomal protein S5)
- EIF3C (eukaryotic translation initiation factor 3 subunit C)
- RPS3 (ribosomal protein S3)
- EIF4G1 (eukaryotic translation initiation factor 4 gamma 1)
- EIF4A1 (eukaryotic translation initiation factor 4A1)
- RPS17 (ribosomal protein S17)
- EIF4B (eukaryotic translation initiation factor 4B)
- EIF3F (eukaryotic translation initiation factor 3 subunit F)
- EIF3K (eukaryotic translation initiation factor 3 subunit K)
- RPS4Y1 (ribosomal protein S4 Y-linked 1)
- RPS3A (ribosomal protein S3A)
- EIF3H (eukaryotic translation initiation factor 3 subunit H)
- EIF3I (eukaryotic translation initiation factor 3 subunit I)
- RPS14 (ribosomal protein S14)
- RPS29 (ribosomal protein S29)
- EIF3B (eukaryotic translation initiation factor 3 subunit B)
- RPS2 (ribosomal protein S2)
- RPS15A (ribosomal protein S15a)
- EIF3E (eukaryotic translation initiation factor 3 subunit E)
- EIF2S2 (eukaryotic translation initiation factor 2 subunit beta)
- FAU (FAU ubiquitin like and ribosomal protein S30 fusion)
- PABPC1 (poly(A) binding protein cytoplasmic 1)
- RPS27A (ribosomal protein S27a)
- RPS7 (ribosomal protein S7)
- RPS8 (ribosomal protein S8)
- RPS10 (ribosomal protein S10)
- EIF3G (eukaryotic translation initiation factor 3 subunit G)
- RPS21 (ribosomal protein S21)
- EIF4H (eukaryotic translation initiation factor 4H)
- RPS19 (ribosomal protein S19)
- RPS15 (ribosomal protein S15)
- RPS18 (ribosomal protein S18)
- RPS25 (ribosomal protein S25)
- RPS12 (ribosomal protein S12)
- RPS23 (ribosomal protein S23)
- EIF4A2 (eukaryotic translation initiation factor 4A2)
- EIF3A (eukaryotic translation initiation factor 3 subunit A)
- RPS16 (ribosomal protein S16)
- RPS24 (ribosomal protein S24)
- RPS13 (ribosomal protein S13)
- EIF1AX (eukaryotic translation initiation factor 1A X-linked)
- RPS11 (ribosomal protein S11)
- RPS28 (ribosomal protein S28)
- EIF3D (eukaryotic translation initiation factor 3 subunit D)
- EIF3J (eukaryotic translation initiation factor 3 subunit J)
- RPS9 (ribosomal protein S9)
- RPS26 (ribosomal protein S26)
- RPS6 (ribosomal protein S6)
- RPS20 (ribosomal protein S20)
- RPS4X (ribosomal protein S4 X-linked)
- EIF2S3 (eukaryotic translation initiation factor 2 subunit gamma)
- RPS27 (ribosomal protein S27)
- RPSA (ribosomal protein SA)
